Organism: Homo sapiens
Source: Harmonizome dataset HPO Gene-Disease Associations
Set type: phenotype
Association: gene-phenotype associations by mapping disease genes to disease phenotypes
Measurement: association by data aggregation

Genes (15):
ALPL, CLCN7, COL3A1, CTSC, EDAR, EDARADD, FERMT1, FIG4, GJA1, SNX10, TCIRG1, TNFSF11, TRAF6, VDR, WNT10A

Gene list: premature loss of primary teeth
Loss of the primary (also known as deciduous) teeth before the usual age. (Human Phenotype Ontology, HP_0006323)
Link: http://compbio.charite.de/hpoweb/showterm?id=HP:0006323
